BMP3 (Homo sapiens): relations recorded in curated interaction databases

BMP3 interacts with BMP2K (IntAct) [PMID 35452674]; COL4A1 (HPRD) [PMID 2211625]; COL4A2 (HPRD) [PMID 2211625]; FBXO6 (BioGRID) [PMID 32409323]; KDM1A (IntAct/BioGRID) [PMID 23455924]; PRMT6 (IntAct/BioGRID) [PMID 23455924]; TGFB1 (HPRD) [PMID 9434787]; WFIKKN1 (IntAct) [PMID 21054789]; WFIKKN2 (IntAct) [PMID 21054789].